Proteins Involved in Vitiligo
Homo sapiens, Enrichr library Elsevier Pathway Collection

Set type: genes taking part in a curated pathway
Resource: http://www.transgene.ru/disease-pathways/

Genes (50):
KITLG, CTLA4, DDC, TGFB1, AHR, KLRK1, MC1R, FAS, MLANA, CSF2, MDM2, POMC, TNF, IL1RN, CD4, IFNG, INS, OPRL1, FOXD3, COMT, CD8A, IL6, IFNL3, FBXO11, TYR,
IFNL2, IFNA1, XBP1, IL10, ESR1, EDN3, PNOC, ICAM1, IL22RA2, CDK5RAP1, NPY, FOXN1, DKK1, IFNB1, FASLG, EDN1, IL22, GDF15, GSTM1, IL20RB, MIF, IFNLR1, TNFSF13B, VDR, CAT
